UBAC1 (Homo sapiens): relations recorded in curated interaction databases

UBAC1 interacts with A1BG (IntAct/BioGRID) [PMID 28514442, 33961781]; AIRE (BioGRID) [PMID 16310047]; AKIRIN2 (IntAct/BioGRID) [PMID 28514442, 33961781]; ALDH3B1 (BioGRID) [PMID 33961781]; ALG8 (IntAct) [PMID 31413325]; ALS2 (IntAct) [PMID 32814053]; AMBN (IntAct/BioGRID) [PMID 28514442]; APP (BioGRID) [PMID 21832049]; ARHGEF16 (IntAct/BioGRID) [PMID 28514442, 33961781]; ARRDC3 (IntAct/BioGRID) [PMID 32296183]; ATXN1 (IntAct) [PMID 32814053]; ATXN3 (IntAct) [PMID 31413325]; BAG6 (IntAct) [PMID 31413325]; BCAP31 (IntAct/BioGRID) [PMID 28514442, 33961781]; BVES (IntAct/BioGRID) [PMID 26186194, 28514442]; CARD14 (BioGRID) [PMID 33316896]; CCDC138 (IntAct/BioGRID) [PMID 32296183]; CCL5 (IntAct/BioGRID) [PMID 28514442, 33961781]; CCNC (IntAct) [PMID 31413325]; CDKN1B (BioGRID) [PMID 15531880]; CHIA (IntAct/BioGRID) [PMID 26186194, 28514442, 33961781]; CHMP4B (BioGRID) [PMID 31586073]; CPSF6 (IntAct/BioGRID/HPRD) [PMID 16189514]; CSNK2A1 (BioGRID) [PMID 10857748]; CSTF3 (IntAct) [PMID 31413325].
UBAC1 interacts with CTBP2 (BioGRID) [PMID 30585266]; CUL3 (BioGRID) [PMID 35563538]; DAZAP2 (IntAct/BioGRID/HPRD) [PMID 16189514, 25416956, 32296183]; DCTN1 (IntAct) [PMID 32814053]; DEFB125 (BioGRID) [PMID 33961781]; DISC1 (IntAct) [PMID 31413325]; DSP (IntAct) [PMID 17353931]; DVL2 (IntAct/BioGRID) [PMID 21516116]; EEFSEC (BioGRID) [PMID 35831314]; EID1 (IntAct) [PMID 17353931]; EIF1B (IntAct) [PMID 17353931]; EIF4EBP1 (IntAct/BioGRID) [PMID 17353931]; ELAC2 (IntAct/BioGRID) [PMID 28514442, 33961781]; ELOA (BioGRID) [PMID 35831314]; ENTREP1 (IntAct) [PMID 34927784]; FAM168A (IntAct/BioGRID) [PMID 32296183]; FAS (BioGRID) [PMID 34917906]; FBXW5 (BioGRID) [PMID 33961781]; FMR1 (IntAct) [PMID 31413325]; FOXRED2 (BioGRID) [PMID 33961781]; GADD45GIP1 (BioGRID) [PMID 33961781]; GANAB (IntAct/BioGRID) [PMID 28514442, 33961781]; GNLY (BioGRID) [PMID 33961781]; GREM2 (BioGRID) [PMID 33961781]; HMGN2 (IntAct/BioGRID) [PMID 30021884].
UBAC1 interacts with HOXA2 (BioGRID) [PMID 31323436]; HSPA4L (BioGRID) [PMID 35831314]; HTT (IntAct/BioGRID) [PMID 17500595, 23275563, 32814053]; HYAL1 (IntAct/BioGRID) [PMID 28514442]; IFT81 (IntAct) [PMID 31413325]; IGF2 (BioGRID) [PMID 33961781]; IGFBP6 (IntAct/BioGRID) [PMID 32296183]; IGFL3 (BioGRID) [PMID 33961781]; INSL3 (IntAct/BioGRID) [PMID 26186194, 28514442, 33961781]; INSL6 (IntAct/BioGRID) [PMID 28514442, 33961781]; IQGAP2 (IntAct/BioGRID) [PMID 17353931]; ITGA5 (BioGRID) [PMID 33961781]; KCNIP1 (IntAct) [PMID 31413325]; KIF1B (IntAct) [PMID 32814053]; KRTAP13-2 (BioGRID) [PMID 33961781]; LAPTM5 (BIND/HPRD) [PMID 15231748]; LCMT2 (IntAct/BioGRID) [PMID 28514442, 33961781]; LECT2 (BioGRID) [PMID 33961781]; LINC01565 (BioGRID) [PMID 33961781]; MAB21L1 (IntAct/BioGRID) [PMID 26186194, 28514442, 33961781]; MAP3K1 (BioGRID) [PMID 25260751]; MAP3K6 (IntAct/BioGRID) [PMID 28514442, 33961781]; MAX (BIND) [PMID 12808131]; MCM10 (IntAct/BioGRID) [PMID 32296183]; MCTS1 (IntAct) [PMID 17353931].
UBAC1 interacts with MECOM (BioGRID) [PMID 23858473]; MED7 (IntAct/BioGRID) [PMID 17353931]; MGAT3 (IntAct/BioGRID) [PMID 32296183]; MRM2 (BioGRID) [PMID 33961781]; MRPL51 (BioGRID) [PMID 33961781]; MRPS14 (BioGRID) [PMID 33961781]; MYC (BIND) [PMID 12808131]; MYH2 (IntAct/BioGRID) [PMID 17353931]; NEDD4L (BioGRID) [PMID 19953087]; NMB (BioGRID) [PMID 33961781]; NMS (BioGRID) [PMID 33961781]; PARN (BioGRID) [PMID 35831314]; PLA2G5 (BioGRID) [PMID 33961781]; PLAAT2 (IntAct/BioGRID) [PMID 32296183]; PLEKHB2 (IntAct/BioGRID) [PMID 32296183]; PNPLA1 (IntAct/BioGRID) [PMID 26186194, 28514442, 33961781]; POU6F2 (IntAct/BioGRID) [PMID 32296183]; PPP1CB (BioGRID) [PMID 31323436]; PRPS1 (IntAct) [PMID 32814053]; PRSS45P (IntAct/BioGRID) [PMID 26186194, 28514442, 33961781]; PSEN2 (IntAct) [PMID 32814053]; PSMD4 (BioGRID) [PMID 16227581]; PSMD6 (BioGRID) [PMID 16227581]; PSMD7 (BioGRID) [PMID 16227581]; PTPA (IntAct) [PMID 31413325].
UBAC1 interacts with RAD23A (BioGRID) [PMID 19013454]; RDH11 (IntAct/BioGRID) [PMID 26186194, 28514442, 33961781]; RDH12 (BioGRID) [PMID 26186194]; REG4 (IntAct/BioGRID) [PMID 28514442, 33961781]; RELA (BioGRID) [PMID 34917906]; RIGI (BioGRID) [PMID 32513696]; RNASE3 (IntAct/BioGRID) [PMID 28514442, 33961781]; RNF11 (BIND/IntAct/HPRD) [PMID 15231748, 32814053]; RNF123 (BIND/IntAct/BioGRID/HPRD) [PMID 15531880, 15746103, 16227581, 17353931, 28514442, 29676528 and 2 more]; RNF216 (IntAct/BioGRID) [PMID 32296183]; RPL10 (BioGRID) [PMID 33961781]; RPS27A (IntAct/BioGRID) [PMID 28514442, 33961781]; RPS2P32 (BioGRID) [PMID 33961781]; RPS6KA6 (BioGRID) [PMID 22939629]; RSAD2 (IntAct/BioGRID) [PMID 26186194, 28514442, 33961781]; RTBDN (IntAct/BioGRID) [PMID 26186194, 28514442, 33961781]; SEC31A (IntAct) [PMID 31413325]; SLC27A2 (BioGRID) [PMID 33961781]; SMURF1 (BioGRID) [PMID 20804422]; SNCA (IntAct) [PMID 32814053]; SNRNP70 (IntAct) [PMID 31413325]; SPART (IntAct/BioGRID) [PMID 32296183]; SPINK14 (BioGRID) [PMID 33961781]; SPMIP6 (BioGRID) [PMID 26186194]; TAF1 (BIND) [PMID 12808131].
UBAC1 interacts with TBC1D9B (IntAct) [PMID 31413325]; TCEA1 (BioGRID) [PMID 22939629]; TRIM2 (IntAct/BioGRID) [PMID 21516116, 25416956, 32296183]; TRIM25 (BioGRID) [PMID 29117863]; TRIM39 (IntAct/BioGRID) [PMID 25416956]; TRIM67 (BioGRID) [PMID 36215168]; TWF2 (BioGRID) [PMID 22939629]; UBA1 (IntAct) [PMID 25260751]; UBB (IntAct/BioGRID) [PMID 28514442, 32296183, 33961781]; UBC (IntAct/BioGRID) [PMID 28190767, 31494268, 32296183]; UBE2D4 (BioGRID) [PMID 33961781]; UBE2N (IntAct) [PMID 25260751]; UBE2V1 (IntAct) [PMID 25260751]; UBQLN2 (IntAct/BioGRID) [PMID 32296183]; UCHL1 (IntAct) [PMID 32814053]; UNC119B (BioGRID) [PMID 22939629]; USP48 (IntAct/BioGRID) [PMID 28514442, 33903120, 33961781]; USP7 (IntAct/BioGRID) [PMID 22939629, 31413325]; UTP6 (BioGRID) [PMID 22939629]; VPS25 (BioGRID) [PMID 22939629, 33961781]; WFS1 (IntAct) [PMID 32814053]; WWP2 (BioGRID) [PMID 35331737]; YWHAZ (IntAct) [PMID 31413325]; ZDHHC17 (IntAct/BioGRID) [PMID 24705354]; ZG16B (IntAct/BioGRID) [PMID 32296183].
UBAC1 is in a complex with RNF123 (IntAct/CORUM) [PMID 14681455, 15531880, 16227581].